# Replication factor C (RFC)

Organism: Homo sapiens
Source: HGNC gene groups

References: PMID:8692848, PMID:8248204.

Members (5):
RFC1 RFC2 RFC3 RFC4 RFC5

Identifier: HGNC group 3641
Parent terms: subgroup of BRCA1-associated genome surveillance complex (BASC)
